# Diltiazem hydrochloride

Organism: Homo sapiens
Source: DSigDB
Evidence: approved drug, PubChem bioassay activity

Targets (6):
- SLC12A5 (solute carrier family 12 member 5)
- CACNA1D (calcium voltage-gated channel subunit alpha1 D)
- CACNA1C (calcium voltage-gated channel subunit alpha1 C)
- CACNA1S (calcium voltage-gated channel subunit alpha1 S)
- CACNA1F (calcium voltage-gated channel subunit alpha1 F)
- ABCB1 (ATP binding cassette subfamily B member 1)
